Organism: Homo sapiens
Source: Harmonizome dataset GeneRIF Biological Term Annotations
Set type: biological term
Association: gene-biological term associations from literature-supported statements describing functions of genes
Measurement: association by literature curation

Genes (11):
CST3, F10, F2, F5, GLP1R, HSP90AA1, KCNMA1, KLK3, MC1R, PPP5C, PRSS1

Set: pentapeptide
